negative regulation of protein import into nucleus (GO:0042308)
Homo sapiens, miEAA, GO Annotations indirect mature

microRNAs (296):
hsa-let-7a-5p, hsa-let-7b-5p, hsa-let-7c-5p, hsa-let-7d-5p, hsa-let-7e-5p, hsa-let-7f-5p, hsa-let-7g-5p, hsa-let-7i-5p, hsa-miR-103a-3p, hsa-miR-106a-3p, hsa-miR-1207-5p, hsa-miR-122-5p, hsa-miR-124-3p, hsa-miR-1249-5p, hsa-miR-1250-3p, hsa-miR-125a-3p, hsa-miR-1275, hsa-miR-1285-3p, hsa-miR-1288-5p, hsa-miR-129-5p, hsa-miR-1296-3p, hsa-miR-1298-3p, hsa-miR-132-3p, hsa-miR-1321, hsa-miR-1343-3p,
hsa-miR-1343-5p, hsa-miR-144-3p, hsa-miR-1468-3p, hsa-miR-149-3p, hsa-miR-153-5p, hsa-miR-155-5p, hsa-miR-15a-5p, hsa-miR-15b-5p, hsa-miR-16-5p, hsa-miR-17-5p, hsa-miR-181a-2-3p, hsa-miR-1827, hsa-miR-18a-5p, hsa-miR-1910-3p, hsa-miR-192-5p, hsa-miR-194-3p, hsa-miR-195-5p, hsa-miR-200b-3p, hsa-miR-202-3p, hsa-miR-203a-3p, hsa-miR-205-3p, hsa-miR-208a-5p, hsa-miR-208b-5p, hsa-miR-211-3p, hsa-miR-214-3p,
hsa-miR-215-5p, hsa-miR-218-5p, hsa-miR-221-3p, hsa-miR-221-5p, hsa-miR-2355-5p, hsa-miR-24-3p, hsa-miR-2467-3p, hsa-miR-26b-5p, hsa-miR-27a-5p, hsa-miR-27b-5p, hsa-miR-3074-3p, hsa-miR-3074-5p, hsa-miR-30a-3p, hsa-miR-30a-5p, hsa-miR-30d-3p, hsa-miR-30e-3p, hsa-miR-3124-3p, hsa-miR-3133, hsa-miR-3150a-3p, hsa-miR-3152-3p, hsa-miR-3153, hsa-miR-3154, hsa-miR-3175, hsa-miR-3179, hsa-miR-3187-5p,
hsa-miR-335-5p, hsa-miR-339-5p, hsa-miR-34a-5p, hsa-miR-3606-3p, hsa-miR-3612, hsa-miR-3668, hsa-miR-367-3p, hsa-miR-3688-3p, hsa-miR-376a-2-5p, hsa-miR-377-5p, hsa-miR-378a-3p, hsa-miR-378a-5p, hsa-miR-378g, hsa-miR-383-3p, hsa-miR-3914, hsa-miR-3934-5p, hsa-miR-3935, hsa-miR-3942-3p, hsa-miR-424-5p, hsa-miR-4252, hsa-miR-4257, hsa-miR-4264, hsa-miR-4276, hsa-miR-4284, hsa-miR-431-3p,
hsa-miR-4421, hsa-miR-4424, hsa-miR-4434, hsa-miR-4447, hsa-miR-4450, hsa-miR-4458, hsa-miR-4468, hsa-miR-4472, hsa-miR-4474-5p, hsa-miR-4476, hsa-miR-4481, hsa-miR-4486, hsa-miR-4500, hsa-miR-4510, hsa-miR-4516, hsa-miR-4524b-3p, hsa-miR-4525, hsa-miR-4534, hsa-miR-455-3p, hsa-miR-4665-5p, hsa-miR-4677-3p, hsa-miR-4679, hsa-miR-4691-5p, hsa-miR-4694-5p, hsa-miR-4695-5p,
hsa-miR-4711-5p, hsa-miR-4716-3p, hsa-miR-4723-5p, hsa-miR-4728-5p, hsa-miR-4736, hsa-miR-4739, hsa-miR-4745-5p, hsa-miR-4756-5p, hsa-miR-4763-3p, hsa-miR-4781-3p, hsa-miR-4793-3p, hsa-miR-4797-3p, hsa-miR-487a-5p, hsa-miR-487b-5p, hsa-miR-491-5p, hsa-miR-497-3p, hsa-miR-497-5p, hsa-miR-5002-5p, hsa-miR-5010-5p, hsa-miR-504-3p, hsa-miR-5093, hsa-miR-5100, hsa-miR-513a-3p, hsa-miR-513c-3p, hsa-miR-5189-5p,
hsa-miR-518a-5p, hsa-miR-5190, hsa-miR-527, hsa-miR-545-3p, hsa-miR-548a-5p, hsa-miR-548ab, hsa-miR-548ac, hsa-miR-548ad-5p, hsa-miR-548ae-3p, hsa-miR-548ae-5p, hsa-miR-548ah-3p, hsa-miR-548aj-3p, hsa-miR-548aj-5p, hsa-miR-548ak, hsa-miR-548am-3p, hsa-miR-548am-5p, hsa-miR-548ap-5p, hsa-miR-548aq-3p, hsa-miR-548aq-5p, hsa-miR-548ar-5p, hsa-miR-548as-5p, hsa-miR-548au-5p, hsa-miR-548av-5p, hsa-miR-548aw, hsa-miR-548ay-5p,
hsa-miR-548b-5p, hsa-miR-548bb-3p, hsa-miR-548bb-5p, hsa-miR-548c-5p, hsa-miR-548d-3p, hsa-miR-548d-5p, hsa-miR-548f-5p, hsa-miR-548g-5p, hsa-miR-548h-3p, hsa-miR-548h-5p, hsa-miR-548i, hsa-miR-548j-3p, hsa-miR-548j-5p, hsa-miR-548k, hsa-miR-548l, hsa-miR-548o-5p, hsa-miR-548p, hsa-miR-548w, hsa-miR-548x-3p, hsa-miR-548x-5p, hsa-miR-548y, hsa-miR-548z, hsa-miR-552-3p, hsa-miR-5582-3p, hsa-miR-5585-3p,
hsa-miR-559, hsa-miR-567, hsa-miR-5681a, hsa-miR-5693, hsa-miR-5698, hsa-miR-5699-3p, hsa-miR-5700, hsa-miR-5703, hsa-miR-593-3p, hsa-miR-597-3p, hsa-miR-603, hsa-miR-6076, hsa-miR-6077, hsa-miR-6079, hsa-miR-6086, hsa-miR-612, hsa-miR-6127, hsa-miR-6129, hsa-miR-6130, hsa-miR-6133, hsa-miR-615-3p, hsa-miR-624-5p, hsa-miR-625-5p, hsa-miR-6499-3p, hsa-miR-650,
hsa-miR-6511a-5p, hsa-miR-6514-5p, hsa-miR-6516-5p, hsa-miR-654-3p, hsa-miR-659-3p, hsa-miR-665, hsa-miR-6719-3p, hsa-miR-6728-3p, hsa-miR-6731-5p, hsa-miR-6733-5p, hsa-miR-6739-5p, hsa-miR-6749-3p, hsa-miR-6756-3p, hsa-miR-6756-5p, hsa-miR-6757-3p, hsa-miR-6763-5p, hsa-miR-6766-5p, hsa-miR-6770-5p, hsa-miR-6771-3p, hsa-miR-6782-5p, hsa-miR-6783-3p, hsa-miR-6785-5p, hsa-miR-6788-3p, hsa-miR-6792-3p, hsa-miR-6794-5p,
hsa-miR-6795-5p, hsa-miR-6797-3p, hsa-miR-6797-5p, hsa-miR-6804-5p, hsa-miR-6807-5p, hsa-miR-6818-3p, hsa-miR-6825-5p, hsa-miR-6828-5p, hsa-miR-6838-5p, hsa-miR-6840-3p, hsa-miR-6857-5p, hsa-miR-6860, hsa-miR-6868-5p, hsa-miR-6870-5p, hsa-miR-6873-5p, hsa-miR-6876-5p, hsa-miR-6878-5p, hsa-miR-6883-5p, hsa-miR-6887-5p, hsa-miR-6895-3p, hsa-miR-7-5p, hsa-miR-7111-5p, hsa-miR-7112-3p, hsa-miR-7113-3p, hsa-miR-7150,
hsa-miR-7152-5p, hsa-miR-764, hsa-miR-7845-5p, hsa-miR-7977, hsa-miR-8054, hsa-miR-8065, hsa-miR-8068, hsa-miR-8073, hsa-miR-8076, hsa-miR-8082, hsa-miR-8085, hsa-miR-873-5p, hsa-miR-877-3p, hsa-miR-888-3p, hsa-miR-9-5p, hsa-miR-92a-2-5p, hsa-miR-92b-3p, hsa-miR-93-3p, hsa-miR-939-5p, hsa-miR-9500, hsa-miR-98-5p
